protein targeting to mitochondrion
Homo sapiens, Harmonizome dataset GO Biological Process Annotations 2015

The process of directing proteins towards and into the mitochondrion, usually mediated by mitochondrial proteins that recognize signals contained within the imported protein. (Gene Ontology, GO_0006626)

Link: http://amigo.geneontology.org/amigo/term/GO:0006626
Set type: biological process

Genes (49):
TOMM70 TIMM10 TIMM21 HSPA9 TRNT1 TIMM8B TIMM10B MTX1 PDE2A PAM16 MTX2 GDAP1 TIMM17A MTERF4 PMPCA BID SAMM50 TSPO TOMM20 MAPK9 TIMM50 GRPEL2 TOMM22 MFF FBXO7
AIP DNAJC19 TOMM34 TOMM6 GRPEL1 MTX3 PMPCB SLC25A6 TIMM23 TOMM40 MGARP TIMM44 TIMM22 MFN2 TOMM5 FIS1 TIMM8A CHCHD4 TIMM13 TIMM17B GFER YWHAZ TIMM9 TOMM7
